Organism: Drosophila melanogaster
Source: TargetScan Fly 7.2
Method: predicted from conserved seed matches in 3' UTRs; 8mer sites are usually the strongest, then 7mer-m8 and 7mer-A1

Predicted targets whose best site is 7mer-a1 (30):
- be (ben)
- BOD1 (Biorientation Defective 1)
- CG10205 (uncharacterized protein)
- CG10345 (uncharacterized protein)
- CG12121 (uncharacterized protein)
- CG15186 (uncharacterized protein)
- CG17816 (uncharacterized protein)
- CG43689 (uncharacterized protein)
- CG7564 (uncharacterized protein)
- Dgk (Diacyl glycerol kinase)
- form3 (formin 3)
- Fs(2)Ket (Female sterile (2) Ketel)
- futsch (futsch)
- Gga (Golgi-localized, gamma-adaptin ear containing, ARF binding protein)
- GILT1 (Gamma-interferon-inducible lysosomal thiol reductase 1)
- Gli (Gliotactin)
- Hipk (Homeodomain interacting protein kinase)
- ND-B16.6 (NADH dehydrogenase (ubiquinone) B16.6 subunit)
- Nrx-IV (Neurexin IV)
- para (paralytic)
- Rfx (Rfx)
- rn (rotund)
- sff (sugar-free frosting)
- sm (smooth)
- Spn47C (Serpin 47C)
- stau (staufen)
- ths (thisbe)
- Tsf2 (Transferrin 2)
- wrm1 (wurmchen 1)
- wrm2 (wurmchen 2)

Predicted targets whose best site is 7mer-m8 (18):
Atet, bru3, Cals, CG13049, CG14505, CG4313, Dok, emp, Hk, HtrA2, jeb, lqfR, Ptp99A, Sema1b, sinu, Tpst, udt, wake

Predicted targets whose best site is 8mer (37):
- Camta (Calmodulin-binding transcription activator)
- CG10710 (uncharacterized protein)
- CG1105 (uncharacterized protein)
- CG12769 (uncharacterized protein)
- CG12880 (uncharacterized protein)
- CG13698 (uncharacterized protein)
- CG15465 (uncharacterized protein)
- CG1943 (uncharacterized protein)
- CG31195 (uncharacterized protein)
- CG33655 (uncharacterized protein)
- CG43367 (uncharacterized protein)
- CG4467 (uncharacterized protein)
- CG6583 (uncharacterized protein)
- cpo (couch potato)
- crok (crooked)
- Diedel3 (Diedel 3)
- dtn (detonator)
- Galphaq (G protein alpha subunit q)
- Gyc32E (Guanylyl cyclase at 32E)
- Hmu (Hemomucin)
- Ilp8 (Insulin-like peptide 8)
- kune (kune-kune)
- M6 (M6)
- mbl (muscleblind)
- Mcr (Macroglobulin complement-related)
- Mgat2 (Mannosyl (alpha-1,6-)-glycoprotein beta-1,2-N-acetylglucosaminyltransferase)
- mib1 (mind bomb 1)
- Oseg1 (Outer segment 1)
- pasi2 (pasiflora 2)
- PolQ (DNA polymerase theta)
- pot (papillote)
- qvr (quiver)
- Rdl (Resistant to dieldrin)
- Rim (Rab3 interacting molecule)
- SerRS-m (Seryl-tRNA synthetase, mitochondrial)
- shakB (shaking B)
- Ten-a (Tenascin accessory)

microRNA family: miR-184-3p
